Gene list: ammonium homeostasis
Species: Homo sapiens
Database: Harmonizome dataset GO Biological Process Annotations 2025
Link: http://amigo.geneontology.org/amigo/term/GO:0097272
Set type: biological process
Association: gene-biological process associations from curated gene annotations
Measurement: association by literature curation

Genes (7):
GLUL OTC RHAG RHBG RHCE RHCG RHD
